KCNQ5 (Homo sapiens): relations recorded in curated interaction databases

KCNQ5 interacts with B3GAT1 (BioGRID) [PMID 34079125]; BMI1 (IntAct) [PMID 34316702]; C3orf52 (BioGRID) [PMID 33961781]; CALM1 (HPRD) [PMID 12032157]; CALM2 (HPRD) [PMID 12032157]; CALM3 (HPRD) [PMID 12032157]; DISC1 (IntAct/BioGRID/HPRD) [PMID 12506198, 31413325]; DYNLL1 (BioGRID) [PMID 33961781]; DYNLL2 (BioGRID) [PMID 33961781]; GABRE (IntAct/BioGRID) [PMID 26186194, 28514442, 33961781]; H2BC18 (IntAct/BioGRID) [PMID 30021884]; HCCS (IntAct/BioGRID) [PMID 26186194, 28514442, 33961781]; HNF4A (BIND) [PMID 14988562]; HNRNPL (BioGRID) [PMID 28611215]; KCNA2 (BioGRID) [PMID 33961781]; KCNQ3 (BioGRID/HPRD) [PMID 12890507]; KCNS3 (IntAct/BioGRID) [PMID 28514442, 33961781]; LAMP2 (BioGRID) [PMID 34079125]; LAMP3 (BioGRID) [PMID 34079125]; MCOLN3 (IntAct/BioGRID) [PMID 26186194, 28514442, 33961781]; MTDH (BioGRID) [PMID 22199357]; SEC61B (BioGRID) [PMID 34079125]; SFN (IntAct/BioGRID) [PMID 36931259]; SRC (HPRD) [PMID 15304482]; SSR1 (BioGRID) [PMID 34079125].
KCNQ5 interacts with STX4 (BioGRID) [PMID 34079125]; SYNE3 (BioGRID) [PMID 34079125]; TMT1A (BioGRID) [PMID 34079125]; YWHAB (IntAct/BioGRID) [PMID 36931259]; YWHAE (IntAct/BioGRID) [PMID 36931259]; YWHAG (IntAct/BioGRID) [PMID 36931259]; YWHAH (IntAct/BioGRID) [PMID 36931259]; YWHAQ (IntAct/BioGRID) [PMID 36931259]; YWHAZ (IntAct/BioGRID) [PMID 36931259].
KCNQ5 is in a complex with KCNQ3 (CORUM) [PMID 12890507].